Organism: Danio rerio
Source: FishEnrichr library Phenotype GeneRIF Predicted zscore
Set type: genes predicted for the term from their co-expression with genes already linked to it

Genes (100):
- cyp2aa9 (cytochrome P450, family 2, subfamily AA, polypeptide 9)
- selenoh (selenoprotein H)
- igf2bp1 (insulin like growth factor 2 mRNA binding protein 1)
- fzd7b (frizzled class receptor 7b)
- wnt5b (wingless-type MMTV integration site family, member 5b)
- ezh2 (enhancer of zeste 2 polycomb repressive complex 2 subunit)
- ewsr1a (EWS RNA binding protein 1a)
- ncaph (non-SMC condensin I complex, subunit H)
- ruvbl2 (RuvB-like AAA ATPase 2)
- gar1 (GAR1 ribonucleoprotein)
- fgfr1a (fibroblast growth factor receptor 1a)
- nog1 (noggin 1)
- greb1 (growth regulating estrogen receptor binding 1)
- dld (deltaD)
- gspt1l (G1 to S phase transition 1, like)
- dvl2 (dishevelled segment polarity protein 2)
- ccnd1 (cyclin D1)
- panx1a (pannexin 1a)
- slc43a1a (solute carrier family 43 member 1a)
- lama1 (laminin subunit alpha 1)
- smarcc1a (SWI/SNF related BAF chromatin remodeling complex subunit C1a)
- hes6 (hes family bHLH transcription factor 6)
- ephb4b (eph receptor B4b)
- fgf8a (fibroblast growth factor 8a)
- rad21a (RAD21 cohesin complex component a)
- ddx27 (DEAD-box helicase 27)
- chd7 (chromodomain helicase DNA binding protein 7)
- cdkn1ca (cyclin dependent kinase inhibitor 1Ca)
- tbx16 (T-box transcription factor 16)
- id1 (inhibitor of DNA binding 1, HLH protein)
- etv4 (ETS variant transcription factor 4)
- apela (apelin receptor early endogenous ligand)
- olig4 (oligodendrocyte transcription factor 4)
- ttk (ttk protein kinase)
- ybx1 (Y box binding protein 1)
- nucleolin (nucleolin multifunctional protein)
- esco2 (establishment of sister chromatid cohesion N-acetyltransferase 2)
- rax (retina and anterior neural fold homeobox)
- sox11b (SRY-box transcription factor 11b)
- ctcf (CCCTC-binding factor (zinc finger protein))
- vangl2 (VANGL planar cell polarity protein 2)
- e2f7 (E2F transcription factor 7)
- frem1b (Fras1 related extracellular matrix 1b)
- rbmx (RNA binding motif protein X-linked)
- dkc1 (dyskerin pseudouridine synthase 1)
- ptch2 (patched 2)
- metap2b (methionyl aminopeptidase 2b)
- ssrp1a (structure specific recognition protein 1a)
- ajuba (ajuba LIM protein)
- gli2b (GLI family zinc finger 2b)
- cers2b (ceramide synthase 2b)
- snai1a (snail family zinc finger 1a)
- gpc4 (glypican 4)
- actl6a (actin like 6A)
- prim1 (DNA primase subunit 1)
- rarab (retinoic acid receptor, alpha b)
- meis3 (myeloid ecotropic viral integration site 3)
- rac1a (Rac family small GTPase 1a)
- sall4 (spalt-like transcription factor 4)
- elavl1a (ELAV like RNA binding protein 1a)
- her8a (hairy-related 8a)
- hdac1 (histone deacetylase 1)
- fgf3 (fibroblast growth factor 3)
- sae1 (SUMO1 activating enzyme subunit 1)
- foxi1 (forkhead box i1)
- snu13b (SNU13 homolog, small nuclear ribonucleoprotein b (U4/U6.U5))
- lamb1a (laminin subunit beta 1a)
- akap12b (A-kinase anchoring protein 12b)
- hcfc1a (host cell factor C1a)
- smo (smoothened, frizzled class receptor)
- fbl (fibrillarin rRNA 2'-O-methyltransferase)
- hes3 (hes family bHLH transcription factor 3)
- vox (ventral homeobox)
- myf5 (myogenic factor 5)
- arf1 (ARF GTPase 1)
- alcamb (activated leukocyte cell adhesion molecule b)
- yap1 (Yes1 associated transcriptional regulator)
- nusap1 (nucleolar and spindle associated protein 1)
- pes1 (pescadillo ribosomal biogenesis factor 1)
- her1 (hairy-related 1)
- sec31a (SEC31 homolog A, COPII coat complex component)
- smarca4a (SWI/SNF related BAF chromatin remodeling complex subunit ATPase 4a)
- cyp26a1 (cytochrome P450 family 26 subfamily A member 1)
- fzd7a (frizzled class receptor 7a)
- ube2ib (ubiquitin-conjugating enzyme E2Ib)
- znf503 (zinc finger protein 503)
- prps1a (phosphoribosyl pyrophosphate synthetase 1A)
- lig3 (DNA ligase 3)
- meox1 (mesenchyme homeobox 1)
- bms1 (BMS1 ribosome biogenesis factor)
- paics (phosphoribosylaminoimidazole carboxylase, phosphoribosylaminoimidazole succinocarboxamide synthetase)
- hoxd4a (homeobox D4a)
- neurog1 (neurogenin 1)
- pou5f3 (POU domain, class 5, transcription factor 3)
- ror2 (receptor tyrosine kinase-like orphan receptor 2)
- eftud2 (elongation factor Tu GTP binding domain containing 2)
- ddx39ab (DExD-box helicase 39Ab)
- cdx4 (caudal type homeobox 4)
- lfng (LFNG O-fucosylpeptide 3-beta-N-acetylglucosaminyltransferase)
- pnn (pinin, desmosome associated protein)

Gene list: rhombomere formation
